# UGCCUAC

Organism: Sus scrofa
Source: miEAA, miRBase Seed family mature

microRNAs (2):
ssc-miR-24-1-5p, ssc-miR-24-2-5p
